Organism: Homo sapiens
Source: Enrichr library lncHUB lncRNA Co-Expression
Set type: genes whose expression correlates most with the named gene across public RNA-seq samples
Resource: https://amp.pharm.mssm.edu/lnchub/

Genes (100):
AICDA, APOBEC3H, ARHGAP25, BATF, BCL2A1, BFSP2, BLK, BORCS8-MEF2B, C8orf89, CALHM6, CARMIL2, CD19, CD22, CD27, CD37, CD48, CD6, CD72, CD79A, CD80, CENPM, CNR2, CORO1A, CRTAM, CSK,
DNAJC5B, DTX1, EBI3, ELL3, ERFL, FCRL3, FCRL5, FERMT3, GCSAM, GNGT2, GP1BA, GPSM3, GZMH, GZMK, HCLS1, HLA-DOB, HMHB1, ICAM3, IFNG, IGFLR1, IL12RB1, IL21R, IRF8, IZUMO4, KBTBD8,
KLHL6, LAG3, LILRB4, LIMD2, LMO2, LTA, LY9, MAP4K1, MCOLN2, MEF2B, MS4A1, NCF1, NFKBIE, NIBAN3, NKG7, NLRP11, NLRP4, NR1H3, PAX5, PDCD1, PLA2G2D, POU2AF1, POU2F2, PTPRCAP, RASAL3,
RFTN1, RHOH, SASH3, SCIMP, SEPTIN1, SH2B2, SHCBP1, SHISA8, SHISAL2A, SIRPG, SLAMF6, SNX11, SP140, SPMIP7, STAG3, TBC1D10C, TIGIT, TIPE2, TLR10, TNFRSF13B, TNFRSF13C, VPREB3, WAS, ZC3H12D, ZNF831

Gene list: LINC01501
